GOBP_NEGATIVE_REGULATION_OF_MRNA_METABOLIC_PROCESS
Homo sapiens, MSigDB 2026.2.Hs, GO biological process

negative regulation of mRNA metabolic process

Exact source: GO:1903312

Members (123):
- UPF3A (UPF3A regulator of nonsense mediated mRNA decay)
- ELAVL4 (ELAV like RNA binding protein 4)
- TAF15 (TATA-box binding protein associated factor 15)
- DND1 (DND microRNA-mediated repression inhibitor 1)
- TENT4B (terminal nucleotidyltransferase 4B)
- C1QBP (complement C1q binding protein)
- THRAP3 (thyroid hormone receptor associated protein 3)
- E2F1 (E2F transcription factor 1)
- AXIN2 (axin 2)
- MAPKAPK2 (MAPK activated protein kinase 2)
- THORLNC (testis associated oncogenic lncRNA)
- BARD1 (BRCA1 associated RING domain 1)
- PRRC2B (proline rich coiled-coil 2B)
- DHX9 (DExH-box helicase 9)
- HNRNPC (heterogeneous nuclear ribonucleoprotein C)
- SRSF6 (serine and arginine rich splicing factor 6)
- SRSF12 (serine and arginine rich splicing factor 12)
- L1TD1 (LINE1 type transposase domain containing 1)
- ZC3H14 (zinc finger CCCH-type containing 14)
- DHX34 (DExH-box helicase 34)
- FXR1 (FMR1 autosomal homolog 1)
- TRAF5 (TNF receptor associated factor 5)
- SNW1 (SNW domain containing 1)
- FAM76B (family with sequence similarity 76 member B)
- SNRNP200 (small nuclear ribonucleoprotein U5 subunit 200)
- TRAF3IP2 (TRAF3 interacting protein 2)
- NOCT (nocturnin)
- SRSF1 (serine and arginine rich splicing factor 1)
- SYNCRIP (synaptotagmin binding cytoplasmic RNA interacting protein)
- VIP (vasoactive intestinal peptide)
- RBM20 (RNA binding motif protein 20)
- RBM38 (RNA binding motif protein 38)
- A1CF (APOBEC1 complementation factor)
- SLC11A1 (solute carrier family 11 member 1)
- RBM46 (RNA binding motif protein 46)
- FBLL1 (fibrillarin like rRNA 2'-O-methyltransferase 1)
- PRPF8 (pre-mRNA processing factor 8)
- LARP1 (La ribonucleoprotein 1, translational regulator)
- SRSF10 (serine and arginine rich splicing factor 10)
- MAPK14 (mitogen-activated protein kinase 14)
- IGF2BP2 (insulin like growth factor 2 mRNA binding protein 2)
- YBX3 (Y-box binding protein 3)
- PNN (pinin, desmosome associated protein)
- PKP1 (plakophilin 1)
- SNIP1 (Smad nuclear interacting protein 1)
- PKP3 (plakophilin 3)
- UPF1 (UPF1 RNA helicase and ATPase)
- IREB2 (iron responsive element binding protein 2)
- ELAVL1 (ELAV like RNA binding protein 1)
- FUS (FUS DNA/RNA binding protein)
- DAZL (deleted in azoospermia like)
- DAZ1 (deleted in azoospermia 1)
- SNRPG (small nuclear ribonucleoprotein polypeptide G)
- SLIRP (SRA stem-loop interacting RNA binding protein)
- AAR2 (AAR2 splicing factor)
- DAZ4 (deleted in azoospermia 4)
- TENT5D (terminal nucleotidyltransferase 5D)
- CRYZ (crystallin zeta)
- ZFP36 (ZFP36 zinc finger CCCH-type)
- NBAS (NBAS subunit of NRZ tethering complex)
- SNRPE (small nuclear ribonucleoprotein polypeptide E)
- HNRNPA0 (heterogeneous nuclear ribonucleoprotein A0)
- CIRBP (cold inducible RNA binding protein)
- ANGEL2 (angel homolog 2)
- IGF2BP3 (insulin like growth factor 2 mRNA binding protein 3)
- ADARB2 (adenosine deaminase RNA specific B2 (inactive))
- BOLL (boule RNA binding protein)
- HNRNPD (heterogeneous nuclear ribonucleoprotein D)
- MEIOC (meiosis specific with coiled-coil domain)
- PAIP1 (poly(A) binding protein interacting protein 1)
- SRSF4 (serine and arginine rich splicing factor 4)
- NRDE2 (NRDE-2, necessary for RNA interference, domain containing)
- SNRPF (small nuclear ribonucleoprotein polypeptide F)
- YBX1 (Y-box binding protein 1)
- SFSWAP (splicing factor SWAP)
- RNPS1 (RNA binding protein with serine rich domain 1)
- TARDBP (TAR DNA binding protein)
- RBMX (RNA binding motif protein X-linked)
- ZAR1 (zygote arrest 1)
- PTBP1 (polypyrimidine tract binding protein 1)
- TOB1 (transducer of ERBB2, 1)
- ACIN1 (apoptotic chromatin condensation inducer 1)
- DAZ2 (deleted in azoospermia 2)
- LARP1B (La ribonucleoprotein 1B)
- DAZ3 (deleted in azoospermia 3)
- SNRPB (small nuclear ribonucleoprotein polypeptides B and B1)
- SRSF7 (serine and arginine rich splicing factor 7)
- IKBKE (inhibitor of nuclear factor kappa B kinase subunit epsilon)
- QKI (QKI, KH domain containing RNA binding)
- TENT5B (terminal nucleotidyltransferase 5B)
- PABPC1 (poly(A) binding protein cytoplasmic 1)
- TENT4A (terminal nucleotidyltransferase 4A)
- BCLAF1 (BCL2 associated transcription factor 1)
- SNRPD1 (small nuclear ribonucleoprotein D1 polypeptide)
- SNRPD2 (small nuclear ribonucleoprotein D2 polypeptide)
- TIRAP (TIR domain containing adaptor protein)
- APOBEC1 (apolipoprotein B mRNA editing enzyme catalytic subunit 1)
- TRAF2 (TNF receptor associated factor 2)
- U2AF2 (U2 small nuclear RNA auxiliary factor 2)
- TENT5A (terminal nucleotidyltransferase 5A)
- CSDE1 (cold shock domain containing E1)
- METTL16 (methyltransferase 16, RNA N6-adenosine)
- SRSF9 (serine and arginine rich splicing factor 9)
- HNRNPAB (heterogeneous nuclear ribonucleoprotein A/B)
- EFTUD2 (elongation factor Tu GTP binding domain containing 2)
- METTL14 (methyltransferase 14, N6-adenosine-methyltransferase non-catalytic subunit)
- NICOL1 (NELL2 interacting cell ontogeny regulator 1)
- IGF2BP1 (insulin like growth factor 2 mRNA binding protein 1)
- GDNF (glial cell derived neurotrophic factor)
- TENT5C (terminal nucleotidyltransferase 5C)
- LARP4B (La ribonucleoprotein 4B)
- HNRNPU (heterogeneous nuclear ribonucleoprotein U)
- PRRC2A (proline rich coiled-coil 2A)
- LRPPRC (leucine rich pentatricopeptide repeat containing)
- RBM24 (RNA binding motif protein 24)
- SNRPD3 (small nuclear ribonucleoprotein D3 polypeptide)
- UPF2 (UPF2 regulator of nonsense mediated mRNA decay)
- ARID5A (AT-rich interaction domain 5A)
- EIF4ENIF1 (eukaryotic translation initiation factor 4E nuclear import factor 1)
- PCBP4 (poly(rC) binding protein 4)
- RBM47 (RNA binding motif protein 47)
- MYD88 (MYD88 innate immune signal transduction adaptor)
- SAP18 (Sin3A associated protein 18)
